GOBP_POSITIVE_REGULATION_OF_PHOSPHOLIPID_CATABOLIC_PROCESS
Mus musculus, MSigDB 2026.2.Mm, GO biological process

positive regulation of phospholipid catabolic process

Exact source: GO:0060697

Members (5):
Apoc2, Enpp7, Pla2g5, Pla2g6, Prkcd
